# neuronal stem cell population maintenance

Organism: Bos taurus
Source: Gene Ontology annotations
Aspect: biological process
Evidence codes: IEA electronic annotation; ISS sequence or structural similarity

Any process in by an organism or tissue maintains a population of neuronal stem cells.

Genes annotated directly (2):
- CDH2 (cadherin 2): involved in, ISS
- SRRT (serrate, RNA effector molecule): involved in, ISS

Genes annotated directly: involved in, IEA (7):
DLL1 HES1 HES5 JAG1 MMP24 NOTCH1 PROX1

Identifier: GO:0097150
Parent terms: is a stem cell population maintenance
